Disease: congenital myopathy 4B
Species: Mus musculus
Database: Alliance of Genome Resources disease annotations
Description: A congenital myopathy that is characterized by the onset of muscle weakness in infancy or early childhood and that has material basis in homozygous or compound heterozygous mutation in the alpha-tropomyosin-3 gene (TPM3) on chromosome 1q21.
Identifier: DOID:0110926
Synonyms: autosomal recessive congenital myopathy 4B; cap myopathy, TPM3-related; CMYO4B; CMYP4B; NEM1; nemaline myopathy 1
Parent terms: is a autosomal recessive disease; is a congenital myopathy; is a nemaline myopathy
Evidence codes: IEA electronic annotation

Associated genes (1):
- Tpm3 (tropomyosin 3, gamma): implicated via orthology, IEA based on TPM3 (Hsa)
